ZNRF3 (Homo sapiens): relations recorded in curated interaction databases

ZNRF3 interacts with BTRC (BioGRID) [PMID 29497989]; C3orf52 (IntAct/BioGRID) [PMID 32296183]; CUL1 (BioGRID) [PMID 29497989]; DVL1 (BioGRID) [PMID 33786993]; DVL2 (BioGRID) [PMID 25891077, 33786993]; FZD4 (BioGRID) [PMID 22575959]; FZD6 (IntAct/DIP) [PMID 22575959]; FZD7 (BioGRID) [PMID 28600110]; GFI1B (IntAct/BioGRID/HPRD) [PMID 16713569]; HOXA1 (IntAct/BioGRID) [PMID 21653829]; HSPB1 (IntAct/BioGRID) [PMID 25277244]; ITGA8 (BioGRID) [PMID 33961781]; KCNE3 (BioGRID) [PMID 33961781]; LGR4 (IntAct/DIP/BioGRID) [PMID 22575959, 24165923, 24639526, 33262293, 33786993]; LGR5 (BioGRID) [PMID 26123262, 33262293]; LMBR1L (BioGRID) [PMID 31073040]; LRP6 (IntAct/DIP/BioGRID) [PMID 22575959, 36131013]; MARCHF1 (BioGRID) [PMID 33961781]; MET (BioGRID) [PMID 34590584]; MRAP2 (BioGRID) [PMID 33961781]; NRSN1 (BioGRID) [PMID 33961781]; PLPPR4 (BioGRID) [PMID 33961781]; RSPO1 (IntAct/DIP/BioGRID) [PMID 22575959, 24050775, 24165923, 25504990, 29752411]; RSPO2 (BioGRID) [PMID 24050775, 25504990, 28600110, 29752411, 29769720]; RSPO3 (BioGRID) [PMID 24050775, 25504990, 29752411].
ZNRF3 interacts with SKP1 (BioGRID) [PMID 29497989]; TAF1 (BioGRID) [PMID 31753913]; TOP3B (BioGRID) [PMID 35748872]; UBE2N (IntAct/BioGRID) [PMID 19690564]; USP42 (BioGRID) [PMID 33786993]; VIRMA (BioGRID) [PMID 29507755].